Organism: Xenopus tropicalis
Source: Gene Ontology annotations
Aspect: biological process
Evidence codes: IBA biological aspect of ancestor

Genes annotated directly (1):
- otud5 (OTU deubiquitinase 5): involved in, IBA

GO term: positive regulation of TORC2 signaling
Any process that activates or increases the frequency, rate or extent of TORC2 signaling.
Identifier: GO:1904515
Synonyms: positive regulation of TORC2 signal transduction; up regulation of TORC2 signal transduction; up regulation of TORC2 signaling; up-regulation of TORC2 signal transduction; up-regulation of TORC2 signaling; upregulation of TORC2 signal transduction
Parent terms: is a positive regulation of TOR signaling; is a regulation of TORC2 signaling
Regulates: positively regulates TORC2 signaling
